Gene list: MP:0002273 abnormal pulmonary alveolus epithelial cell morphology
Species: Mus musculus
Database: Enrichr library MGI Mammalian Phenotype 2017
Set type: genes associated with a phenotype

Genes (11):
Bid, Cby1, Cited2, Epas1, Hspa5, Nkx2-1, Nr3c1, S1pr3, Sftpc, Trip11, Trps1
